congenital nongoitrous hypothyroidism 8
Saccharomyces cerevisiae S288C, Alliance of Genome Resources disease annotations

A congenital hypothyroidism characterized by relatively mild central hypothyroidism that has material basis in heterozygous or hemizygous mutation in the TBL1X gene on chromosome Xp22.3-p22.2.

Identifier: DOID:0111837
Synonyms: CHNG8; TBL1X-related condition
Parent terms: is a autosomal dominant disease; is a Congenital Nongoitrous Hypothyroidism
Evidence codes: IEA electronic annotation

Associated genes (1):
- SIF2 (Sif2p): implicated via orthology, IEA based on TBL1X (Hsa)
